osteoblast development
Macaca mulatta, Gene Ontology annotations

The process whose specific outcome is the progression of an osteoblast over time, from its formation to the mature structure. Osteoblast development does not include the steps involved in committing a cranial neural crest cell or an osteoprogenitor cell to an osteoblast fate. An osteoblast is a cell that gives rise to bone.

Identifier: GO:0002076
Parent terms: is a cell development; part of osteoblast differentiation
Aspect: biological process
Evidence codes: IBA biological aspect of ancestor; IEA electronic annotation

Genes annotated directly (1):
- PTHLH (parathyroid hormone like hormone): involved in, IBA

Genes annotated directly: involved in, IEA (4):
CLEC5A LIMD1 TNN ACHE
